GO Biological Process Annotations
Organism: Homo sapiens
Source: Harmonizome
curated annotations of genes with biological processes

## regulation of eif2 alpha phosphorylation by dsrna
Any process that modulates the rate, frequency, or extent of eIF2 alpha phosphorylation as a cellular response to double-stranded RNA. (Gene Ontology, GO_0060735)
Genes: NPM1

## negative regulation of acute inflammatory response to antigenic stimulus
Any process that stops, prevents, or reduces the frequency, rate, or extent of an acute inflammatory response to an antigenic stimulus. (Gene Ontology, GO_0002865)
Genes: ADCYAP1, IL20RB, SELENOS

## negative regulation of interleukin-18 production
Any process that stops, prevents, or reduces the frequency, rate, or extent of interleukin-18 production. (Gene Ontology, GO_0032701)
Genes: NOD2

## nucleotide-excision repair, dna incision, 5'-to lesion
The endonucleolytic cleavage of the damaged strand of DNA 5' to the site of damage. The incision occurs at the junction of single-stranded DNA and double-stranded DNA that is formed when the DNA duplex is unwound. The incision follows the incision formed 3' to the site of damage. (Gene Ontology, GO_0006296)
Genes: ERCC1, ERCC4, NTHL1

## negative regulation of mitochondrial outer membrane permeabilization involved in apoptotic signaling pathway
Any process that stops, prevents or reduces the frequency, rate or extent of mitochondrial outer membrane permeabilization involved in apoptotic signaling pathway. (Gene Ontology, GO_1901029)
Genes: ACAA2, IER3, MPV17L, SLC25A5, SLC35F6

## regulation of the force of heart contraction by cardiac conduction
A cardiac conduction process that modulates the extent of heart contraction, changing the force with which blood is propelled. (Gene Ontology, GO_0086092)
Genes: PLN, SLC9A1

## positive regulation of high-density lipoprotein particle assembly
Any process that increases the frequency, rate, or extent of high-density lipoprotein particle assembly. High-density lipoprotein particle assembly is the aggregation and arrangement of proteins and lipids to form a high-density lipoprotein particle. (Gene Ontology, GO_0090108)
Genes: NR1H2

## single-organism reproductive behavior
The specific behavior of an organism that is associated with reproduction involving a single organism. (Gene Ontology, GO_0044704)
Genes: SERPINE2, TGM4

## retrograde protein transport, er to cytosol
The directed movement of unfolded or misfolded proteins from the endoplasmic reticulum to the cytosol through the translocon. (Gene Ontology, GO_0030970)
Genes: DERL1, DERL2, SEC61B, VCP, SELENOS

## negative regulation of t cell cytokine production
Any process that stops, prevents, or reduces the frequency, rate, or extent of T cell cytokine production. (Gene Ontology, GO_0002725)
Genes: VSIR, FOXP3, IFNA2, IFNB1, XCL1

## regulation of ripoptosome assembly involved in necroptotic process
Any process that modulates the frequency, rate or extent of ripoptosome assembly involved in a necroptotic process. (Gene Ontology, GO_1902442)
Genes: BIRC2, MAP3K7

## positive regulation of macrophage colony-stimulating factor production
Any process that activates or increases the frequency, rate or extent of macrophage colony-stimulating factor production. (Gene Ontology, GO_1901258)
Genes: CD34, ISL1

## sodium ion import across plasma membrane
The directed movement of sodium ions from outside of a cell, across the plasma membrane and into the cytosol. (Gene Ontology, GO_0098719)
Genes: SLC9A1

## negative regulation of determination of dorsal identity
Any process that stops, prevents, or reduces the frequency, rate or extent of determination of dorsal identity. (Gene Ontology, GO_2000016)
Genes: DDIT3

## zygotic determination of anterior/posterior axis, embryo
The specification of the anterior/posterior axis of the embryo by products of genes expressed in the zygote; exemplified in insects by the gap genes, pair rule genes and segment polarity gene cascade. (Gene Ontology, GO_0007354)
Genes: NCKAP1, PCSK6

## mitochondrial respiratory chain complex iii biogenesis
The biogenesis of a mitochondrial respiratory chain complex III (also known as cytochrome bc(1) complex or ubiquinol-cytochrome c reductase), a protein complex located in the mitochondrial inner membrane that forms part of the mitochondrial respiratory chain. Includes the synthesis of constituent proteins and their aggregation, arrangement and bonding together. (Gene Ontology, GO_0097033)
Genes: BCS1L, SLC25A33, TTC19, UQCC1, UQCC2

## thorax and anterior abdomen determination
Specification of the central (trunk) regions of the embryo by the gap genes; exemplified in insects by the actions of the Kruppel gene product. (Gene Ontology, GO_0007356)
Genes: BASP1, WT1

## right ventricular cardiac muscle tissue morphogenesis
The process in which the anatomical structures of the right cardiac ventricle muscle are generated and organized. (Gene Ontology, GO_0003221)
Genes: NKX2-5, ZFPM2

## positive regulation of histone deacetylase activity
Any process that activates or increases the frequency, rate or extent of histone deacetylase activity. (Gene Ontology, GO_1901727)
Genes: PRKD1, PRKD2, VEGFA

## cell migration involved in endocardial cushion formation
The orderly movement of a cell from one site to another that will contribute to the formation of an endocardial cushion. The endocardial cushion is a specialized region of mesenchymal cells that will give rise to the heart septa and valves. (Gene Ontology, GO_0003273)
Genes: ENG, NOTCH1, SNAI2

## negative regulation of fibroblast growth factor production
Any process that decreases the rate, frequency or extent of the appearance of a fibroblast growth factor due to biosynthesis or secretion following a cellular stimulus, resulting in an increase in its intracellular or extracellular levels. (Gene Ontology, GO_0090272)
Genes: RGCC, WNT11

## regulation of cellular amino acid biosynthetic process
Any process that modulates the frequency, rate or extent of cellular amino acid biosynthetic process. (Gene Ontology, GO_2000282)
Genes: ATP2B4, PARK7

## negative regulation of mechanoreceptor differentiation
Any process that stops, prevents, or reduces the frequency, rate or extent of mechanoreceptor differentiation. (Gene Ontology, GO_0045632)
Genes: DLL1, HES1, HES5

## negative regulation of oxidative phosphorylation uncoupler activity
Any process that stops, prevents or reduces the frequency, rate or extent of oxidative phosphorylation uncoupler activity. (Gene Ontology, GO_2000276)
Genes: PPIF, TWIST1

## negative regulation of type i interferon-mediated signaling pathway
Any process that decreases the rate, frequency or extent of a type I interferon-mediated signaling pathway. A type I interferon-mediated signaling pathway is the series of molecular events generated as a consequence of a type I interferon binding to a cell surface receptor. (Gene Ontology, GO_0060339)
Genes: ADAR, CACTIN, MUL1, NLRC5, PTPN2

## stromal-epithelial cell signaling involved in prostate gland development
The process of transferring information from a stromal cell to an epithelial cell where it is received and interpreted, as part of prostate gland development. (Gene Ontology, GO_0044345)
Genes: SFRP1

## positive regulation of catagen
Any process that activates or increases the frequency, rate or extent of catagen, the regression phase of the hair cycle. (Gene Ontology, GO_0051795)
Genes: GAL, MSX2, TGFB2

## positive regulation of toll-like receptor 3 signaling pathway
Any process that activates or increases the frequency, rate, or extent of toll-like receptor 3 signaling pathway. (Gene Ontology, GO_0034141)
Genes: F2RL1, PELI1, TIRAP

## positive regulation of amyloid precursor protein biosynthetic process
Any process that activates or increases the frequency, rate or extent of the chemical reactions and pathways resulting in the formation of amyloid precursor protein (APP), the precursor of beta-amyloid. (Gene Ontology, GO_0042986)
Genes: PAWR, SOAT1

## left ventricular cardiac muscle tissue morphogenesis
The process in which the anatomical structures of left cardiac ventricle muscle are generated and organized. (Gene Ontology, GO_0003220)
Genes: RYR2

